# cellular response to 2-O-acetyl-1-O-hexadecyl-sn-glycero-3-phosphocholine

Organism: Mus musculus
Source: Gene Ontology annotations
Aspect: biological process
Evidence codes: ISO sequence orthology

Any process that results in a change in state or activity of a cell (in terms of movement, secretion, enzyme production, gene expression, etc.) as a result of a 2-O-acetyl-1-O-hexadecyl-sn-glycero-3-phosphocholine stimulus.

Genes annotated directly (1):
- Ptafr (platelet-activating factor receptor): involved in, ISO

Identifier: GO:1904317
Synonyms: cellular response to PAF; cellular response to platelet-activating factor
Parent terms: is a cellular response to ether; is a cellular response to lipid; is a cellular response to nitrogen compound; is a response to 2-O-acetyl-1-O-hexadecyl-sn-glycero-3-phosphocholine
